Organism: Homo sapiens
Source: Enrichr library Rummagene signatures
Set type: gene sets mined from supplementary tables of open-access papers
Resource: https://rummagene.com/

Labelled down (246):
LPAR3, CPB1, RNF157, RAMP1, ALPK2, VIT, CD300LB, MS4A4E, SPTB, SLC7A2, MEIS3P2, FHIP1A, MGAT4C, GGT5, SYK, GALNT17, CSF3R, THNSL2, BCL6, ASB15, FCGR2B, PPP1R14C, NCAM1, ASB2, PLPP7,
CEBPD, COL5A3, DHRS3, MEIS3, ADH1B, MLIP, PDE11A, VEGFA, SLC4A3, PIK3AP1, SLA, CSF1R, CDC42EP4, FYB2, ADGRD1, WNK2, STEAP4, ACOT11, PRX, CDCA7L, HIF3A, SGPP2, HPN, ZEB2, ALDH1L1,
MYH6, HAS2, SLAMF1, COL6A3, CD53, RBFOX1, FGF12, ADH1A, CACNA2D3, CYP4X1, VIPR2, MYOM3, ERBB4, CHRM2, SHISA3, GALNT16, PLA2G5, LMNTD2, TBX20, SLC7A11, LPIN3, FGD2, ANKRD2, HS6ST3, TTLL6,
KCNF1, MRC1, UGT2B4, TMEM40, DOCK2, TBX5, CSDC2, FRK, SPI1, RBM47, TNC, MYBPC3, ME1, UGT2B17, ITGAX, ITPKC, AKAP12, SMYD1, FGF7, GPT, TRIM54, SERPINE1, CD5L, FHOD3, KCNMA1,
KCNK1, SPHKAP, EGF, CFHR1, MS4A6A, SACK1B, FOSL2, ADCY5, FKBP5, ADGRF4, ADRA1A, RNF17, JAK3, PLIN5, ARRDC2, ZBTB16, KCND3, COL25A1, KIFC2, IL18R1, SEMA3C, C1QTNF1, BCL11A, TSPOAP1, LDB3,
GABRA4, FPGT-TNNI3K, GALNTL6, SLC5A1, FHL2, PLEKHH1, EMILIN2, SLC25A29, CCBE1, SRARP, ABCA6, LTK, NEK10, LIFR, GXYLT2, GRXCR2, NGF, SIGLEC1, TXK, GABRB1, ANGPT1, CORIN, SCN7A, APBB1IP, PKHD1L1,
CCDC141, PRKCB, HOOK1, SIGLECL1, SLCO4A1, LCN10, HS6ST2, UGT2B11, MS4A4A, GFPT2, OBSCN, BAIAP2, FCGR2C, UGT2B7, KLRC4-KLRK1, IKZF1, STXBP2, MEIS3P1, MGST1, KY, PSTPIP2, FMN1, FBXO40, EPB41L4B, TSPEAR,
HOGA1, SORBS3, PKP2, NEGR1, RND3, PNMT, KLF15, UGT2B10, ARHGAP45, VSNL1, CACNB2, AJAP1, DAAM2, SLC7A8, LSAMP, CFHR2, ART1, VAV1, HACD1, SLC39A14, HCN4, OLFM1, MS4A6E, PID1, ESRRG,
SCN5A, MAP3K6, MUSK, UGT2B28, SGCD, LPAR1, TNIK, UGT2B15, ACOT6, CD163, GRAMD1B, AXL, TENM2, HS3ST2, LRRC2, AGTR1, KLHL31, FGR, PTH1R, PLCXD3, B4GALNT3, ARHGEF10L, SIGLEC24P, GBX1, ZFHX4,
KLRK1, PRODH, F13A1, TNNI3K, KCNIP4, PPP1R1C, CSRNP1, PPP1R3A, CYP4B1, TMEM178B, KCNH4, IP6K3, LGR4, IL1RAPL1, VGLL3, RIPOR3, FIGN, FAM107A, ADH1C, FCGR2A, MYLK3

Set: PMC9842679-41421 2022 490 MOESM6 ESM.xlsx-vEC Down-Gene
Study: PMC9842679
